Organism: Homo sapiens
Source: Probes & Drugs

Targets (49):
- ABCD3 (ATP binding cassette subfamily D member 3): inhibitor; biochemical pActivity 5.75
- ACVR1 (activin A receptor type 1): inhibitor; biochemical pActivity 5.85
- ADCK1 (aarF domain containing kinase 1): inhibitor; biochemical pActivity 5.68
- AKT1 (AKT serine/threonine kinase 1): inhibitor; biochemical pActivity 5.69
- AKT2 (AKT serine/threonine kinase 2): inhibitor; biochemical pActivity 5.65
- ATM (ATM serine/threonine kinase): inhibitor; biochemical pActivity 6.81
- CDC42BPG (CDC42 binding protein kinase gamma): inhibitor; biochemical pActivity 5.83
- CDK17 (cyclin dependent kinase 17): inhibitor; biochemical pActivity 5.66
- CDK6 (cyclin dependent kinase 6): inhibitor; biochemical pActivity 5.81
- CSNK1A1 (casein kinase 1 alpha 1): inhibitor; biochemical pActivity 5.66
- CSNK1G1 (casein kinase 1 gamma 1): inhibitor; biochemical pActivity 5.61
- CSNK1G3 (casein kinase 1 gamma 3): inhibitor; biochemical pActivity 5.65
- CSNK2A2 (casein kinase 2 alpha 2): inhibitor; biochemical pActivity 5.74
- DCK (deoxycytidine kinase): inhibitor; biochemical pActivity 5.68
- EPHA5 (EPH receptor A5): inhibitor; biochemical pActivity 5.78
- ERBB3 (erb-b2 receptor tyrosine kinase 3): inhibitor; biochemical pActivity 5.79
- GSK3A (glycogen synthase kinase 3 alpha): inhibitor; biochemical pActivity 6.02
- GSK3B (glycogen synthase kinase 3 beta): inhibitor; biochemical pActivity 5.98
- IRAK1 (interleukin 1 receptor associated kinase 1): inhibitor; biochemical pActivity 6.05
- LIMK2 (LIM domain kinase 2): inhibitor; biochemical pActivity 5.7
- MAP2K6 (mitogen-activated protein kinase kinase 6): inhibitor; biochemical pActivity 5.61
- MAP3K11 (mitogen-activated protein kinase kinase kinase 11): inhibitor; biochemical pActivity 5.8
- MAP4K3 (mitogen-activated protein kinase kinase kinase kinase 3): inhibitor; biochemical pActivity 5.7
- MAPK10 (mitogen-activated protein kinase 10): inhibitor; biochemical pActivity 5.96
- MAPK11 (mitogen-activated protein kinase 11): inhibitor; biochemical pActivity 5.77
- MAPK14 (mitogen-activated protein kinase 14): inhibitor; biochemical pActivity 5.79
- MAPK8 (mitogen-activated protein kinase 8): inhibitor; biochemical pActivity 5.86
- MAPK9 (mitogen-activated protein kinase 9): inhibitor; biochemical pActivity 5.78
- MDN1 (midasin AAA ATPase 1): inhibitor; biochemical pActivity 5.76
- MELK (maternal embryonic leucine zipper kinase): inhibitor; biochemical pActivity 5.64
- MTOR (mechanistic target of rapamycin kinase): inhibitor; biochemical pActivity 6.38
- NEK3 (NIMA related kinase 3): inhibitor; biochemical pActivity 5.64
- PDGFRB (platelet derived growth factor receptor beta): inhibitor; biochemical pActivity 5.73
- PHKG2 (phosphorylase kinase catalytic subunit gamma 2): inhibitor; biochemical pActivity 5.63
- PI4KA (phosphatidylinositol 4-kinase alpha): inhibitor; biochemical pActivity 5.81
- PIK3C2A (phosphatidylinositol-4-phosphate 3-kinase catalytic subunit type 2 alpha): inhibitor; biochemical pActivity 6.06
- PIK3CD (phosphatidylinositol-4,5-bisphosphate 3-kinase catalytic subunit delta): inhibitor; biochemical pActivity 6.81
- PIM1 (Pim-1 proto-oncogene, serine/threonine kinase): inhibitor; biochemical pActivity 5.92
- PKN1 (protein kinase N1): inhibitor; biochemical pActivity 5.64
- PKN2 (protein kinase N2): inhibitor; biochemical pActivity 5.65
- PLK4 (polo like kinase 4): inhibitor; biochemical pActivity 5.86
- PRKAG1 (protein kinase AMP-activated non-catalytic subunit gamma 1): inhibitor; biochemical pActivity 5.81
- PRKD2 (protein kinase D2): inhibitor; biochemical pActivity 5.68
- PRKG1 (protein kinase cGMP-dependent 1): inhibitor; biochemical pActivity 5.91
- PTK6 (protein tyrosine kinase 6): inhibitor; biochemical pActivity 5.86
- RIOK2 (RIO kinase 2): inhibitor; biochemical pActivity 6.05
- RPS6KA5 (ribosomal protein S6 kinase A5): inhibitor; biochemical pActivity 5.82
- STRADA (STE20 related adaptor alpha): inhibitor; biochemical pActivity 5.94
- TUBB6 (tubulin beta 6 class V): inhibitor; biochemical pActivity 5.78

Compound: SKF-62604
